Relations of Homo sapiens EDNRA in MSigDB transcription factor motif sets, through Pathway Commons

EDNRA has its expression controlled by CEBPA; POU3F2.